autosomal recessive nonsyndromic deafness 121
Xenopus tropicalis, Alliance of Genome Resources disease annotations

An autosomal recessive nonsyndromic deafness characterized by congenital or prelingual moderate sensorineural hearing loss that has material basis in homozygous or compound heterozygous mutation in the GPR156 gene on chromosome 3q13.

Identifier: DOID:0070675
Synonyms: DEAFNESS, AUTOSOMAL RECESSIVE 121; DFNB121; HEARING LOSS, AUTOSOMAL RECESSIVE 121
Parent terms: is a autosomal recessive nonsyndromic deafness
Evidence codes: IEA electronic annotation

Associated genes (1):
- gpr156 (G protein-coupled receptor 156): implicated via orthology, IEA based on GPR156 (Hsa)
